Organism: Caenorhabditis elegans
Source: WormEnrichr library GO Biological Process AutoRIF Predicted zscore
Set type: genes predicted for the term from their co-expression with genes already linked to it

Genes (200):
abi-1, acly-2, acs-13, aka-1, B0432.8, C01F1.6, C04B4.2, C06A1.4, C06A5.8, C16C8.12, C27C12.3, C27D9.1, C50B6.3, C50E3.11, C50E3.5, car-1, cbd-1, cdc-48.1, cec-10, ced-3, cey-2, cey-3, cgh-1, chl-1, chs-1,
clk-2, cpar-1, cpb-3, cpg-1, cpg-2, cpg-3, cye-1, cyld-1, cyp-31A2, cyp-31A5, D1044.6, dab-1, daf-18, dagl-2, daz-1, deps-1, dgtr-1, egg-1, egg-2, egg-3, egg-4, egg-5, egg-6, elli-1, ent-5,
F02E8.4, F19B10.5, F23D12.2, F26G1.1, F31F6.1, F31F6.2, F31F6.3, F33G12.3, F43D2.2, F45F2.10, F54D11.3, F54E12.2, F55A11.7, F56C9.10, F56C9.3, F56C9.6, gfat-2, gla-3, gld-1, gld-3, gldi-2, gldi-5, gln-5, glp-1, gyg-2,
H04D03.2, hmg-12, hop-1, hpo-40, hrde-1, hrg-14, hxk-1, ikke-1, ima-1, ima-2, K04C1.5, K09E3.7, K11H3.4, K12D12.5, kca-1, kin-4, lat-1, let-99, lin-41, lin-45, lotr-1, maco-1, maph-1.2, marc-3, meg-1,
memi-1, memi-2, memi-3, mex-1, mex-5, mex-6, mip-1, mip-2, mre-11, mrp-4, nefr-1, nemp-1, nfx-1, nos-1, npp-9, ntl-2.2, oma-2, ooc-3, oops-1, orc-1, osta-3, par-3, parp-1, perm-1, pgap-1,
picc-1, plk-3, pod-1, ppm-1.A, ptc-1, ptr-2, puf-10, puf-11, puf-3, puf-5, puf-6, puf-7, puf-8, pup-2, R04D3.3, R06C7.2, R10H10.7, R119.1, rad-54.L, rbg-3, rcor-1, rde-3, rev-3, rme-2, rmh-1,
rml-1, rnp-8, rskn-1, samp-1, sel-5, skpo-1, slfl-5, snpc-1.2, spn-4, sqv-1, sqv-5, sqv-7, such-1, sumv-1, szy-4, T01C3.3, T05H10.1, T11G6.5, T13F2.6, T21B10.3, T22D1.5, T23B12.6, T24D1.3, tbc-2, tbcd-1,
tdc-1, trcs-1, uba-1, ubxn-6, ufd-3, usip-1, vha-7, W06B4.1, wago-1, wdr-5.3, wee-1.3, xnd-1, xrep-4, Y43E12A.3, Y56A3A.16, Y59A8B.21, Y75B12B.1, zif-1, zipt-7.1, ZK616.5, ZK973.1, ztf-1, ztf-20, zwl-1, zyg-11

Gene list: negative regulation of cell maturation (GO:1903430)
